Cell type: Early intermediate precursor cell, Brain
Species: Mus musculus
Database: CellMarker 2.0
Papers: Single-Cell RNA-Seq with Waterfall Reveals Molecular Cascades underlying Adult Neurogenesis. Cell stem cell 2015 (PMID 26299571)
Tissue: Brain
Condition: normal

Marker genes (2):
- Sox11 (SRY (sex determining region Y)-box 11): single-cell sequencing (PMID 26299571)
- Eomes (eomesodermin): reported as Tbr2; single-cell sequencing (PMID 26299571)
